glycolytic process
Danio rerio, ZFIN single-gene phenotypes, by affected structure or process

The chemical reactions and pathways resulting in the breakdown of a carbohydrate into pyruvate, with the concomitant production of a small amount of ATP and the reduction of NAD(P) to NAD(P)H. Glycolysis begins with the metabolism of a carbohydrate to generate products that can enter the pathway and ends with the production of pyruvate. Pyruvate may be converted to acetyl-coenzyme A, ethanol, lactate, or other small molecules.

Identifier: GO:0006096
Parent terms: is a pyruvate metabolic process; is a generation of precursor metabolites and energy; is a carbohydrate catabolic process; is a pyridine nucleotide catabolic process; is a ADP catabolic process; is a ATP metabolic process; is a nicotinamide nucleotide metabolic process; part of aerobic respiration
Aspect: biological process

Genes whose perturbation gives this phenotype (4):
- scn1lab (sodium channel, voltage-gated, type I like, alpha b): (decreased rate) scn1lab<s552/s552> ZDB-PUB-160412-1
- cox7a1 (cytochrome c oxidase subunit 7A1): (decreased occurrence) cox7a1<brn6/brn6> ZDB-PUB-240505-3
- mpi (mannose phosphate isomerase): (decreased process quality) mpi<mss7/mss7> (AB) ZDB-PUB-170624-2; (decreased process quality) AB + MO1-mpi ZDB-PUB-170624-2
- etfdh (electron transfer flavoprotein dehydrogenase): (increased rate) etfdh<p6di/p6di> ZDB-PUB-091221-31
